Gene set: MP:0001415 increased exploration in new environment
Species: Mus musculus
Database: Enrichr library MGI Mammalian Phenotype 2017
Set type: genes associated with a phenotype

Genes (66):
- Abca13 (ATP-binding cassette, sub-family A member 13)
- Adra1b (adrenergic receptor, alpha 1b)
- Aldob (aldolase B, fructose-bisphosphate)
- Alg10 (ALG10 alpha-1,2-glucosyltransferase)
- Bcl7a (B cell CLL/lymphoma 7A)
- Chrna4 (cholinergic receptor, nicotinic, alpha polypeptide 4)
- Ckb (creatine kinase, brain)
- Clock (clock circadian regulator)
- Cnr1 (cannabinoid receptor 1)
- Cox5b (cytochrome c oxidase subunit 5B)
- Dact2 (dishevelled-binding antagonist of beta-catenin 2)
- Disc1 (disrupted in schizophrenia 1)
- Dppa1 (developmental pluripotency associated 1)
- Drd3 (dopamine receptor D3)
- Dst (dystonin)
- Eml2 (echinoderm microtubule associated protein like 2)
- Erc2 (ELKS/RAB6-interacting/CAST family member 2)
- Eya3 (EYA transcriptional coactivator and phosphatase 3)
- Fmr1 (fragile X messenger ribonucleoprotein 1)
- Fosb (Fos B proto-oncogene, AP-1 transcription factor subunit)
- Foxj3 (forkhead box J3)
- Gdpd5 (glycerophosphodiester phosphodiesterase domain containing 5)
- Gria1 (glutamate receptor, ionotropic, AMPA1 (alpha 1))
- Grin1 (glutamate receptor, ionotropic, NMDA1 (zeta 1))
- Gstm4 (glutathione S-transferase, mu 4)
- Htr5a (5-hydroxytryptamine (serotonin) receptor 5A)
- Htt (huntingtin)
- Igfbp7 (insulin-like growth factor binding protein 7)
- Il12rb1 (interleukin 12 receptor, beta 1)
- Ism2 (isthmin 2)
- Lrrc51 (leucine rich repeat containing 51)
- Lsamp (limbic system-associated membrane protein)
- Lypd6b (LY6/PLAUR domain containing 6B)
- Mogs (mannosyl-oligosaccharide glucosidase)
- Pfn2 (profilin 2)
- Mthfd1 (methylenetetrahydrofolate dehydrogenase (NADP+ dependent), methenyltetrahydrofolate cyclohydrolase, formyltetrahydrofolate synthase)
- Muc5ac (mucin 5, subtypes A and C, tracheobronchial/gastric)
- Mylip (myosin regulatory light chain interacting protein)
- Npas3 (neuronal PAS domain protein 3)
- Ophn1 (oligophrenin 1)
- P2rx5 (purinergic receptor P2X, ligand-gated ion channel, 5)
- Pde1b (phosphodiesterase 1B, Ca2+-calmodulin dependent)
- Pde4b (phosphodiesterase 4B, cAMP specific)
- Pkia (protein kinase inhibitor, alpha)
- Pla2g6 (phospholipase A2, group VI)
- Podn (podocan)
- Ppp1r9b (protein phosphatase 1, regulatory subunit 9B)
- Psca (prostate stem cell antigen)
- Ptprf (protein tyrosine phosphatase receptor type F)
- S100a1 (S100 calcium binding protein A1)
- Sh3kbp1 (SH3-domain kinase binding protein 1)
- Sirpa (signal-regulatory protein alpha)
- Skic2 (SKI2 subunit of superkiller complex)
- Slc44a1 (solute carrier family 44, member 1)
- Slc6a3 (solute carrier family 6 (neurotransmitter transporter, dopamine), member 3)
- Sox30 (SRY (sex determining region Y)-box 30)
- St8sia2 (ST8 alpha-N-acetyl-neuraminide alpha-2,8-sialyltransferase 2)
- Stx16 (syntaxin 16)
- Taf6 (TATA-box binding protein associated factor 6)
- Tbccd1 (TBCC domain containing 1)
- Trim66 (tripartite motif-containing 66)
- Wscd1 (WSC domain containing 1)
- Zfp142 (zinc finger protein 142)
- Zfp148 (zinc finger protein 148)
- Zfp459 (zinc finger protein 459)
- ZNF226
